GPT2
Homo sapiens, miEAA, miRTarBase mature

microRNAs (19):
hsa-miR-155-5p hsa-miR-1909-5p hsa-miR-27a-3p hsa-miR-3190-3p hsa-miR-320a-3p hsa-miR-3911 hsa-miR-4738-5p hsa-miR-4783-3p hsa-miR-485-5p hsa-miR-5093 hsa-miR-6512-3p hsa-miR-6720-5p hsa-miR-6741-3p hsa-miR-6762-3p hsa-miR-6833-5p hsa-miR-6845-3p hsa-miR-6866-5p hsa-miR-6884-5p hsa-miR-7110-3p
